mRNA guanylyltransferase activity
Xenopus tropicalis, Gene Ontology annotations

Catalysis of the reaction: GTP + (5')pp-Pur-mRNA = diphosphate + G(5')ppp-Pur-mRNA; G(5')ppp-Pur-mRNA is mRNA containing a guanosine residue linked 5' through three phosphates to the 5' position of the terminal residue.

Identifier: GO:0004484
Synonyms: GTP:mRNA guanylyltransferase activity
Parent terms: is a RNA guanylyltransferase activity
Aspect: molecular function
Evidence codes: IBA biological aspect of ancestor; IEA electronic annotation

Genes annotated directly (1):
- rngtt (RNA guanylyltransferase and 5'-phosphatase): enables, IEA; IBA
